Organism: Homo sapiens
Source: miEAA, GO Annotations indirect mature

microRNAs (102):
- hsa-miR-101-3p
- hsa-miR-103b
- hsa-miR-10a-5p
- hsa-miR-124-3p
- hsa-miR-1252-5p
- hsa-miR-125a-5p
- hsa-miR-125b-5p
- hsa-miR-129-5p
- hsa-miR-1294
- hsa-miR-135a-5p
- hsa-miR-135b-3p
- hsa-miR-141-3p
- hsa-miR-151a-3p
- hsa-miR-16-5p
- hsa-miR-183-5p
- hsa-miR-188-5p
- hsa-miR-18a-3p
- hsa-miR-195-5p
- hsa-miR-200a-5p
- hsa-miR-200b-5p
- hsa-miR-204-5p
- hsa-miR-21-5p
- hsa-miR-210-3p
- hsa-miR-216a-5p
- hsa-miR-223-5p
- hsa-miR-26b-5p
- hsa-miR-297
- hsa-miR-298
- hsa-miR-30c-5p
- hsa-miR-3122
- hsa-miR-3180-5p
- hsa-miR-335-5p
- hsa-miR-3614-3p
- hsa-miR-3650
- hsa-miR-3672
- hsa-miR-375-3p
- hsa-miR-378a-3p
- hsa-miR-378b
- hsa-miR-378c
- hsa-miR-378d
- hsa-miR-378e
- hsa-miR-378f
- hsa-miR-378h
- hsa-miR-378i
- hsa-miR-3913-5p
- hsa-miR-3919
- hsa-miR-422a
- hsa-miR-423-5p
- hsa-miR-4284
- hsa-miR-4292
- hsa-miR-4308
- hsa-miR-4325
- hsa-miR-450a-1-3p
- hsa-miR-451b
- hsa-miR-4520-3p
- hsa-miR-4638-3p
- hsa-miR-4705
- hsa-miR-4710
- hsa-miR-4756-3p
- hsa-miR-4787-5p
- hsa-miR-483-5p
- hsa-miR-484
- hsa-miR-493-5p
- hsa-miR-501-3p
- hsa-miR-502-3p
- hsa-miR-511-3p
- hsa-miR-514a-5p
- hsa-miR-518c-5p
- hsa-miR-520a-5p
- hsa-miR-525-5p
- hsa-miR-548as-3p
- hsa-miR-548e-5p
- hsa-miR-548n
- hsa-miR-567
- hsa-miR-568
- hsa-miR-5692a
- hsa-miR-597-5p
- hsa-miR-6077
- hsa-miR-6134
- hsa-miR-615-3p
- hsa-miR-625-5p
- hsa-miR-642b-5p
- hsa-miR-6511a-3p
- hsa-miR-6511b-3p
- hsa-miR-6513-5p
- hsa-miR-6516-3p
- hsa-miR-668-3p
- hsa-miR-670-5p
- hsa-miR-6752-5p
- hsa-miR-6758-5p
- hsa-miR-6782-5p
- hsa-miR-6791-5p
- hsa-miR-6842-5p
- hsa-miR-6856-5p
- hsa-miR-6867-5p
- hsa-miR-7-5p
- hsa-miR-7110-5p
- hsa-miR-7854-3p
- hsa-miR-8485
- hsa-miR-887-3p
- hsa-miR-887-5p
- hsa-miR-92a-3p

microRNA set: interleukin-12-mediated signaling pathway (GO:0035722)
